Organism: Mus musculus
Source: Mouse Genome Informatics, Mammalian Phenotype annotations of single-gene genotypes

Genes whose perturbation gives this phenotype (2):
- Pomc (pro-opiomelanocortin-alpha): Pomc<tm1Low>/Pomc<tm1Low> PMID:9726280
- Ppp1r1b (protein phosphatase 1, regulatory inhibitor subunit 1B): Ppp1r1b<tm1Aaf>/Ppp1r1b<tm1Aaf> PMID:11150351

Further genes annotated to more specific terms (33):
Aldh2 Alk Cacna1b Ccl2 Ccl3 Ccr2 Ccr5 Crhr1 Drd2 Drd3 Eps8 Faah Gabrb1 Gm41261 Gnas Gpr26 Gria3 Grin1 Grm5 Mpdz Nos1 Npy1r Npy2r Prkcg Slc18a2
Slc29a1 Slc6a1 Taok2 tmgc49 tmgc50 tmgc55 Trpv1 Unc79

Phenotype: abnormal alcohol consumption
aberrant behavioral-related or physiological-related intake of alcohol into the body
Identifier: MP:0001425
Synonyms: abnormal ethanol consumption
Parent terms: is a abnormal drinking behavior; is a abnormal behavioral response to xenobiotic
Child terms with annotated genes: alcohol preference (13); alcohol aversion (7); increased alcohol consumption (17); decreased alcohol consumption (15)
